NR5A2 (nuclear receptor subfamily 5 group A member 2)
Homo sapiens, RegNetwork

Targets (22):
ABCB11, ABCG5, ABCG8, ALB, CCNE1, CETP, CYP11A1, CYP11B1, CYP19A1, EDF1, HSD3B2, NPPA, NR0B2, NR5A2, NRIP1, PNRC1, PNRC2, POLR2D, PROX1, SLC10A2, SMARCD3, STAR
